Organism: Homo sapiens
Source: Enrichr library Rare Diseases GeneRIF ARCHS4 Predictions
Set type: genes associated with a disease
Resource: https://www.ncbi.nlm.nih.gov/gene/about-generif

Genes (200):
LAMA4, SASH1, TEAD1, ZDHHC5, FKBP10, GAS6, CLIC4, NOTCH2, MMP14, CYFIP1, LAMB1, EPAS1, ATP2B4, SH3PXD2B, PLPP3, PLEKHM2, ARHGAP31, KANK2, CD248, AKT1, COPG1, ANXA6, MYO9B, SCARA3, VASN,
MLEC, MYOF, AEBP1, TWIST2, ITGB5, GPC1, TGFBI, NBL1, RAD23B, TMEM119, ABL1, LMNA, FN1, COL6A1, TLN1, SCARF2, FKBP9, CD81, TNS3, SEPTIN9, NAGLU, CNOT12, ANXA5, GRINA, MAPKAP1,
TRAM2, SERPINH1, PRRX1, NFIX, MARVELD1, SRPX, NID1, CAPNS1, FRMD6, ANKRD52, PLXNB2, LGALS1, EVC, HTRA1, SEC61A1, LOXL2, SYDE1, IGFBP4, GNS, FSCN1, CCDC80, SCARB2, C1R, ADAM9, NFATC4,
LPAR1, APH1A, RPS6KA2, PTPA, EFEMP2, PXDC1, LAMP1, SNX33, TTYH3, GPR107, GANAB, COL5A2, PALM2AKAP2, CDC42BPB, TFE3, ZC3H7B, PCOLCE, LAMC1, PDGFRB, TIMP2, MXRA8, CRTAP, NDST1, TSPAN4, MAPKAPK2,
FBLN5, ANGPTL2, VIM, CD276, SPARC, PRRX2, PAMR1, TMEM248, CDH11, PCDHGA12, CTSK, TRIO, CKAP4, ITGB1, SELENON, NFE2L1, CLMP, FLNA, EMILIN1, EHD2, FSTL1, JCAD, NID2, WDR1, PLXND1,
COPZ2, EXT1, HDLBP, LAMB2, FBLN2, CLIP2, ENG, PTK7, COL3A1, SLC12A4, LRP1, ADAM33, NEK6, CUEDC1, COL12A1, GNAI2, RECK, SLIT3, CALR, CDC50A, ANO6, SORBS3, ANTXR1, TAOK2, COL6A3,
COL1A2, PCDHGC3, COL16A1, LTBP2, LOXL1, PARVA, CAVIN1, ACTN1, FAM20C, MRC2, ADAMTS2, ZCCHC24, NUCB1, MRGPRF, PKM, SLC39A7, P4HB, SZRD1, SPSB1, MAP4, MXRA5, NIBAN2, LOX, COL5A1, KIRREL1,
RCN3, MYH9, RRAS, COL6A2, DDR2, SH3PXD2A, CYTH3, ADGRA2, GNG12, HEG1, POFUT2, PXDN, GALNT2, CALU, CTNNA1, YKT6, SURF4, CHPF2, SDF4, CENPB, FBN1, TPM4, COL1A1, MYO1C, ARHGEF17

Set: Gliosarcoma
